GO term: mitochondrial processing peptidase complex
Species: Gallus gallus
Database: Gene Ontology annotations
Description: A protein complex consisting of a regulatory subunit (alpha-MPP) and a catalytic subunit (beta-MPP) that catalyzes the release of N-terminal targeting peptides from precursor proteins imported into the mitochondrion.
Identifier: GO:0017087
Parent terms: is a mitochondrial protein-containing complex; is a endopeptidase complex; part of mitochondrial matrix
Aspect: cellular component
Evidence codes: IBA biological aspect of ancestor

Genes annotated directly (3):
- PMPCA (peptidase, mitochondrial processing alpha subunit): part of, IBA
- PMPCB (peptidase, mitochondrial processing subunit beta): part of, IBA
- UQCRC1 (ubiquinol-cytochrome c reductase core protein 1): part of, IBA
